Gene set: PMC3000738-cddis201049x5.xls-CALML5 Supp Fig 1 txt-EPHB3 EPHB3
Species: Homo sapiens
Database: Enrichr library Rummagene kinases
Study: PMC3000738
Set type: gene sets mined from supplementary tables of open-access papers
Resource: https://rummagene.com/

Genes (317):
KLK7, GLS, C1QTNF6, SDK2, NRG1, TGFB1, ZBTB16, SLC39A8, DNAI4, GNG11, CTSO, NDE1, CTNNAL1, BCKDHB, L1CAM, CD24, GXYLT2, DLC1, FOSL1, LMO4, LEPR, DAPK1, SPON2, KLK5, IL6R,
EPB41L4A, TNNI2, HCAR3, TMEM79, SLC29A3, SERPINB2, CFAP251, CDSN, LETM2, DDAH2, SCEL, TRAK2, DCBLD1, PLPP2, EXOSC6, ARHGDIB, FBXL16, TRIM7, ANTXR2, PYGB, NIBAN1, HAS3, HELLS, SPINK1, PTGS1,
PEAR1, HCAR2, REEP1, MMP1, TNIK, DNER, SYT8, GPRC5A, ZNF488, ARG2, IFNK, CLIC3, ANO1, LOXL2, LLGL2, TMEM204, NIPAL4, DIXDC1, ITGB8, LRRC49, CAPNS2, SYNE3, HMOX1, PDGFB, BMP4,
TFCP2L1, TMEM139, SNX5, MAP2, CDCA7, CMKLR2, PRKCQ, ID4, RFX2, ABCA1, KRTDAP, S100A4, CTSD, F8, PALLD, NRP1, SOCS2, RAPGEF3, VAV3, KLK10, NAV1, CRACDL, BCL6, SCNN1A, ARTN,
ZNF219, FOLR3, HS6ST2, KIRREL1, HNRNPCL4, ARHGAP22, FOSL2, FILIP1L, G0S2, SYT14, ITGB6, ZNF385B, EPHA4, ZNF880, ACSL1, SH2D5, PPP4R4, ID2, CYP39A1, KRT1, BNIPL, HNRNPC, CTSW, DLL1, AQP9,
NRXN3, CDC25A, COBL, KLK11, DKK3, UCP2, IL1A, FBN1, LIMA1, GJA5, DOCK4, RGCC, CDA, DPP4, SLC1A4, DNAJB4, CAMK2D, LMF1, IL17RC, GUCY1B1, BEND6, ITGA2, LRPPRC, CENPV, GSN,
CLDN11, SEC14L2, ARID3B, ADORA2B, SDCBP2, TENM2, DPYSL4, DUSP1, TSPAN5, HBEGF, ANPEP, TMEM86A, EFNA3, CALML5, BDKRB2, IL1B, KRT16, PRICKLE1, RPTN, TRIB3, VSIG1, CYP3A5, MALL, PTGS2, IGFBP3,
FOLR2, SCUBE2, SUGCT, COPG2, LARGE2, SORL1, HPGD, FHL1, CXCL14, BEX1, STON2, TGM2, THBS2, PHLDA1, TCF7L1, CFAP20DC, STAMBPL1, FAM167A, PC, BFSP1, OPN3, TGFBR1, SLITRK6, PCK2, KRT33A,
PBX1, DEPP1, COL27A1, STON1-GTF2A1L, ITM2A, TFPI2, SOX7, BBLN, PROCR, RAB38, CITED2, SPOCK1, COL5A1, MAFB, TMEM45B, STING1, BAG1, ARRDC3, TMEM200A, HIGD1A, STON1, DZIP1, ATP12A, NLRP1, CST6,
DSC2, TMC4, CDKN2B, GSE1, GLDC, SH2D2A, SELENOP, THBD, SMURF2, H1-2, FHOD3, TRIM2, GPR176, BUB1, CYP24A1, PRODH, MYO5C, BCAT1, NT5E, RAB3B, KIF26A, UPP1, KCTD12, GSDME, SLC27A6,
ANO4, MICAL2, ATP9A, POU2F2, NEBL, LRP4, CENPI, BTG1, CPA4, LTB4R, DGKH, ARHGAP27, KCNJ15, PDCD1LG2, ANK3, CRYAB, BEX2, NOS1, IL12RB2, CGN, PAM, ATP6V0E2, DPYD, RETREG1, IL4R,
ADAM8, SLC7A7, G3BP1, CD86, HMGA2, SGK1, CDKN1C, STC2, SLC2A9, AXL, FST, CLU, ARHGAP25, SYTL4, CASP1, CA12, KRT15, TIMP2, KRT80, OLFML3, BIRC3, CYP27B1, AZGP1, TP63, CAPN3,
SHROOM2, LURAP1L, RRAD, TENT5B, ROR1, ITGBL1, HNRNPCL1, HNRNPCL2, WDFY2, FOXD1, FLG2, FEZ1, APCDD1, CDKN2A, AGR2, LCN2, IKBIP
